Organism: Homo sapiens
Source: Enrichr library Rummagene transcription factors
Set type: gene sets mined from supplementary tables of open-access papers
Resource: https://rummagene.com/

Genes (473):
IL11, SYTL2, KCTD1, CAMK2D, ITGB1, CLDN1, ECE1, DDAH1, UNC13B, INO80D, WNT5B, AXL, DST, PORCN, E2F7, KRT15, NRG1, ITCH, THBS1, RRM2B, IPO4, FADS2, RNF216, PRDM10, ZNF12,
MAFK, TPBG, RAI14, TBC1D5, AMOTL2, MGST1, ELFN2, DGKZ, MAP4K4, GULP1, ZNRF1, GFRA1, TRIM8, FIGN, TMBIM1, BIN1, CALB2, MED6, MICAL2, CDC14B, BCL2L13, ODC1, GCNT1, USP47, SDC4,
TRAF3, ZNF397, OXSR1, FOXO3, METRNL, IRS1, ODAD2, SUN2, NGEF, PDLIM5, STEAP3, RCN1, NEDD1, CUL4B, TET2, ITFG1, GLIS2, RPL17, TMEM158, VIT, GTF3C3, BAZ2B, KLF7, OSMR, IRF2BP2,
AMMECR1, WEE1, KLF2, FRMD6, SIX1, LPAR1, ATG7, ARID5A, TMEM168, PTPRN2, ARL4C, WDR5, MFSD2A, PDK1, SPHK1, VAV2, ADAMTSL1, DOCK9, COL13A1, UBE2E3, TBC1D8B, TGFBI, HIVEP1, CUEDC1, TMEM263,
PDE1C, CCN1, TBX3, NF2, LGR4, APBB2, EPAS1, SPATS2L, RAB27B, SHISAL1, HOXA3, CDH6, INSIG2, AK3, SNAP25, ACO1, LEMD2, CCNQ, RARB, DENND1A, RAB3B, PLOD2, NRIP3, FHL2, SOX9,
BEX1, HAPSTR1, RHOBTB1, KCNS3, CUL1, CLU, PDGFC, RFK, FUBP3, FLNC, LTBP1, KITLG, NR2F1, SMURF2, RANGAP1, WASHC4, RNF139, PPP3CB, DTX2, NR2F2, ASAP2, TRMT2B, DNER, ZDHHC9, VAPA,
G0S2, ROCK1, RUNX2, EXT1, PRR13, SCN2A, CAPN1, COL12A1, MICALL2, HIPK2, VEGFA, SERBP1, SEMA4B, MET, MYH9, GBE1, ZMAT4, TOB2, BCR, NCOA5, FOXN3, ZNF606, DTNA, MIDN, PAPPA,
TRIM58, EIF2AK1, SLC9A7, DOP1B, RFFL, PRSS23, TIPARP, GPSM2, HOXB5, COMMD7, ID1, SIPA1L1, ANTXR2, IGF2BP3, PRICKLE1, DPF3, PXN, MYLK, ADAMTS1, S1PR3, UFM1, RC3H2, MGAT5B, TRPC4, SFRP1,
SDK1, PLAU, FBLIM1, DDX23, STMN3, FBXL8, SLC6A6, CREB5, ZBTB6, ABCC3, SPTLC3, DIO2, FOXD1, F3, TJP1, EXOG, ABCA1, SCG2, ABLIM1, STC2, MAGI1, ADAM12, NEDD4, NCOA2, LARP6,
SGMS2, CILK1, ZNHIT6, ACVR2A, TSHZ3, ACSL4, GALNT7, CACNA2D3, ARHGEF37, ANXA1, GLIS3, BLCAP, TSC22D2, ZNF282, COL5A2, NRP1, PPP2R5C, ZBTB20, SH3BP4, NR5A2, LIFR, PLS3, FAM171A1, NDP, PTPN12,
VPS37C, UACA, CEBPG, PRSS12, ELF4, CLDN12, NET1, RBMS3, WWP2, EDIL3, SYTL3, JAG1, ANKRD13A, DCBLD1, ZSWIM4, TCF12, HAS2, TPK1, MAFG, PDGFB, BRPF3, HNMT, COL18A1, RUNX1, MAP3K3,
SEC24B, STAT5B, LPIN2, CHSY1, ENC1, VPS13D, ABLIM3, PRKCA, MAPK14, FAM24B, SLMAP, ATP11C, BEND6, URGCP, PTPRR, ANKRD29, DNAJB4, BFSP1, CTDP1, AKNA, NR3C1, BEX2, STAM2, CITED2, HRH1,
IL6ST, SPIN1, SOCS3, SLC4A7, VANGL1, MTSS2, ORC2, PPP3CA, FAM24A, SETD7, NTN4, PWWP2A, WNT5A, JUN, MID1, CAV2, WHAMM, CACNA1C, ITGA2, PHC2, LIMS1, NCKAP1, ETS2, MEIS2, SDC1,
MAP3K9, SPTAN1, HDAC7, IER3, SMAD3, MAST4, VPS13B, GATA2, FOXP1, PLEKHA3, KLHL5, CDC14C, B3GNT5, LRP11, AGPAT3, PPP4R1, LAMC1, GLIPR1, NMNAT2, HEATR3, RALY, STARD13, CCN2, USP24, ERBIN,
ADGRB2, ASL, WDR20, DUSP7, BAG3, COL4A5, RPA3, DPYSL3, SEMA3C, LIN7C, STK40, SH3D19, CNKSR3, CCDC80, MMP1, CMIP, JUND, RBFOX2, TGFB2, NPTX1, ME2, ZNF652, ITPR3, MARCKS, STX16,
PALLD, ILDR2, FAM20B, FHL3, SERPINE1, SLC44A3, TRIM59, C1QTNF1, CAMK2G, HEBP2, TMEM40, MYO1B, UBE2Q2, RNF10, SH3GLB2, MORF4L2, GLG1, CA12, RFWD3, MYPN, RASAL2, ZG16B, WDR41, NEK6, FOXA1,
AGPAT4, CDC42EP1, CDK6, ZC3H7B, CCBE1, HEG1, UBE2Z, LOXL2, MECOM, SLC43A2, RND3, TRA2A, ROS1, GNAO1, ADAMTS6, YPEL5, FBN1, MAML1, PLAGL2, FBN2, PTPRB, AGFG1, ACVR1, BDNF, MSRB3,
TMEM156, ERCC3, MAPRE3, RIN2, TJP2, NIBAN2, HTATIP2, STC1, SH3KBP1, TSPYL4, ATXN1, MBD1, ZIC2, TTBK2, CDC42EP4, SPAG1, FAM110A, EFEMP1, BASP1, NUAK1, MMP3, FOSL2, EXOC2, ZNF703, AHDC1,
ATP13A3, DNAH5, NAV3, TMEM200A, NUP153, UBE2H, SLC25A37, ELK3, FOXP4, TNS3, PXDN, SEMA3D, MAP7D1, SKAP2, VIPR1, STAT3, CYLD, ZFP36L1, SLC4A3, VEGFC, SGMS1, ZSWIM6, MLPH

Gene set: PMC9314667-Table 1.xlsx-Regulons-SOX9 SOX9
Study: PMC9314667
